Organism: Homo sapiens
Source: Enrichr library lncHUB lncRNA Co-Expression
Set type: genes whose expression correlates most with the named gene across public RNA-seq samples
Resource: https://amp.pharm.mssm.edu/lnchub/

Genes (100):
SLC22A5, IMPA2, CLCN5, TMEM139, CCDC198, SMTNL2, RBPMS, COQ9, PLAAT3, IGFBP7, HOXC10, PREPL, HOXC11, DOC2A, TINAG, GGT1, PRKAB1, RAB11FIP3, KIF12, HOGA1, HNF1B, FAM131C, PIGQ, CDH16, PAX2,
TNFSF13, RSPH14, BLOC1S5, EVC, LRRC75B, LIAT1, CYS1, PAPLN, BICC1, SNX29, SLC16A12, SCIN, CDH6, PPP2R3A, GGTLC2, FXYD6-FXYD2, CLTRN, NIT2, HOXC6, GLIS2, ITM2B, SLC3A1, BICDL1, CNDP2, TNFSF12-TNFSF13,
PDZK1, CCDC148, IRX3, AMN, SLC6A12, WDR91, FAM149A, FXYD2, SLC2A11, LAMB1, SLC6A13, HOXA3, SPTLC3, METTL27, HCFC1R1, TPK1, PKD2, ENKD1, SPMIP1, SHMT1, ARHGAP24, EMX1, CYREN, GALNT11, NHERF4,
ANKS3, PKHD1, TSPAN33, PDZK1IP1, MYOM3, SLC22A2, LYG1, BIVM, GALNT14, VPS37D, TMEM140, AIF1L, HOXC9, SEC14L6, TRABD2B, CRYZ, DYNC2LI1, KCP, PTH2R, SLCO4C1, PLEKHH2, POU3F3, KANSL1L, FAHD1, EPS8L2

Set: HOXC-AS3
